GOBP_POSITIVE_REGULATION_OF_CELL_CELL_ADHESION_MEDIATED_BY_CADHERIN
Mus musculus, MSigDB 2026.2.Mm, GO biological process

positive regulation of cell-cell adhesion mediated by cadherin

Exact source: GO:2000049

Members (9):
Adam19 Cttn Wnt3a Wnt5a Tjp1 Smad7 Ptpru Afdn Dennd6a
